Disease: anemia, nonspherocytic hemolytic, due to G6PD deficiency
Species: Homo sapiens
Database: GenCC gene-disease validity submissions
Identifier: MONDO:0010480

Genes (1):
- G6PD (glucose-6-phosphate dehydrogenase): definitive (x-linked, Ambry Genetics); definitive (x-linked, ClinGen) PMID:1536798 PMID:2602358; strong (x-linked, Labcorp Genetics (formerly Invitae)) PMID:18177777; strong (x-linked, PanelApp Australia) PMID:18177777
